# negative regulation of glycogen catabolic process

Organism: Saccharomyces cerevisiae S288C
Source: Gene Ontology annotations
Aspect: biological process
Evidence codes: IMP mutant phenotype

Any process that stops, prevents, or reduces the frequency, rate or extent of the chemical reactions and pathways resulting in the breakdown of glycogen.

Genes annotated directly (1):
- IGD1 (Igd1p): involved in, IMP PMID:21585652

Identifier: GO:0045818
Synonyms: down regulation of glycogen catabolic process; down-regulation of glycogen catabolic process; downregulation of glycogen catabolic process; negative regulation of glycogen breakdown; negative regulation of glycogen catabolism; negative regulation of glycogen degradation
Parent terms: is a regulation of glycogen catabolic process; is a negative regulation of catabolic process; is a negative regulation of glycogen metabolic process
Regulates: negatively regulates glycogen catabolic process
